Disease: retinitis pigmentosa 80
Species: Drosophila melanogaster
Database: Alliance of Genome Resources disease annotations
Description: A retinitis pigmentosa that has material basis in homozygous or compound heterozygous mutation in the IFT140 gene on chromosome 16p13.
Identifier: DOID:0061111
Synonyms: RETINAL CILIOPATHY DUE TO MUTATION IN THE RETINITIS PIGMENTOSA-1 GENE; RP80
Parent terms: is a autosomal recessive disease; is a retinitis pigmentosa
Evidence codes: IEA electronic annotation

Associated genes (1):
- rempA (reduced mechanoreceptor potential A): implicated via orthology, IEA based on IFT140 (Hsa)
